Pain, Burning
Homo sapiens, DisGeNET, curated associations

UMLS: C0234230
Class: Sign or Symptom

Associated genes (49):
- TRPV1 (transient receptor potential cation channel subfamily V member 1): score 0.34; CTD; 4 papers
- ADM (adrenomedullin): score 0.30; CTD; 1 papers
- AKT1 (AKT serine/threonine kinase 1): score 0.30; CTD; 1 papers
- ALB (albumin): score 0.30; CTD; 1 papers
- AQP1 (aquaporin 1 (Colton blood group)): score 0.30; CTD; 1 papers
- AVP (arginine vasopressin): score 0.30; CTD; 2 papers
- BDKRB1 (bradykinin receptor B1): score 0.30; CTD; 1 papers
- BDKRB2 (bradykinin receptor B2): score 0.30; CTD; 1 papers
- CACNA2D1 (calcium voltage-gated channel auxiliary subunit alpha2delta 1): score 0.30; CTD; 1 papers
- CNR1 (cannabinoid receptor 1): score 0.30; CTD; 1 papers
- COMT (catechol-O-methyltransferase): score 0.30; CTD; 1 papers
- CRH (corticotropin releasing hormone): score 0.30; CTD; 1 papers
- CSF2 (colony stimulating factor 2): score 0.30; CTD; 1 papers
- CSF3 (colony stimulating factor 3): score 0.30; CTD; 3 papers
- DRD2 (dopamine receptor D2): score 0.30; CTD; 1 papers
- EDN1 (endothelin 1): score 0.30; CTD; 2 papers
- GCH1 (GTP cyclohydrolase 1): score 0.30; CTD; 1 papers
- GRIN1 (glutamate ionotropic receptor NMDA type subunit 1): score 0.30; CTD; 1 papers
- HCRT (hypocretin neuropeptide precursor): score 0.30; CTD; 1 papers
- HGF (hepatocyte growth factor): score 0.30; CTD; 1 papers
- NRG1 (neuregulin 1): score 0.30; CTD; 1 papers
- HOXD1 (homeobox D1): score 0.30; CTD; 1 papers
- HRH1 (histamine receptor H1): score 0.30; CTD; 2 papers
- HTR1A (5-hydroxytryptamine receptor 1A): score 0.30; CTD; 1 papers
- HTR7 (5-hydroxytryptamine receptor 7): score 0.30; CTD; 1 papers
- IFNA2 (interferon alpha 2): score 0.30; CTD; 1 papers
- IL1RN (interleukin 1 receptor antagonist): score 0.30; CTD; 1 papers
- IL2 (interleukin 2): score 0.30; CTD; 1 papers
- KNG1 (kininogen 1): score 0.30; CTD; 7 papers
- NPPA (natriuretic peptide A): score 0.30; CTD; 1 papers
- NPPB (natriuretic peptide B): score 0.30; CTD; 1 papers
- NPR1 (natriuretic peptide receptor 1): score 0.30; CTD; 1 papers
- NTSR1 (neurotensin receptor 1): score 0.30; CTD; 1 papers
- OPRK1 (opioid receptor kappa 1): score 0.30; CTD; 1 papers
- OXT (oxytocin/neurophysin I prepropeptide): score 0.30; CTD; 2 papers
- PDYN (prodynorphin): score 0.30; CTD; 2 papers
- PENK (proenkephalin): score 0.30; CTD; 1 papers
- PNOC (prepronociceptin): score 0.30; CTD; 1 papers
- POMC (proopiomelanocortin): score 0.30; CTD; 3 papers
- SLC9A1 (solute carrier family 9 member A1): score 0.30; CTD; 1 papers
- TAC1 (tachykinin precursor 1): score 0.30; CTD; 3 papers
- TNF (tumor necrosis factor): score 0.30; CTD; 2 papers
- TRH (thyrotropin releasing hormone): score 0.30; CTD; 1 papers
- VIP (vasoactive intestinal peptide): score 0.30; CTD; 1 papers
- TRPA1 (transient receptor potential cation channel subfamily A member 1): score 0.30; CTD; 1 papers
- HTR3B (5-hydroxytryptamine receptor 3B): score 0.30; CTD; 1 papers
- PROKR1 (prokineticin receptor 1): score 0.30; CTD; 1 papers
- PLCB1 (phospholipase C beta 1): score 0.30; CTD; 1 papers
- DISC1 (DISC1 scaffold protein): score 0.30; CTD; 1 papers
